Transcription factor: HOMEZ (homeobox and leucine zipper encoding)
Species: Homo sapiens
Database: ChEA3 tissue library, muscle
Content: genes co-expressed with the factor in samples of this tissue

Co-expressed genes (300):
MPRIPP1, C2orf80, RPSAP16, RPL13P6, PDSS2, MISO1, RP11-270M14.1, ZNF2, MATK, SLC52A3, ZNF253, RP11-557J10.3, RP3-469D22.1, NBPF13P, ACTG1P18, MTCO3P21, RPL9P25, RP11-37J13.1, KARS1P1, NPIPA2, SSX5, ZP2, TPM3P4, RP1-101G11.2, EIF4A2P2,
YY1AP1, CYCSP34, RPL23AP86, HNRNPA1P41, CTD-2651B20.5, RP11-640N20.6, CELA2A, RP11-539G18.1, ACTG1P16, RPL23AP30, GAPDHP41, CHCHD2P2, ACTBP12, TPM3P2, FAM185A, GAPDHP15, SDHDP1, RP11-293F5.8, IMMTP1, CYCSP55, EIF1P3, GAPDHP28, CYCSP1, NDUFB10P1, HNRNPA1P34,
ACTG1P19, RP11-369K16.1, RP11-464I4.1, RP11-54C4.2, MYH16, RPL7AP25, RPL7P53, RPL7AP57, FGF22, RP11-295H24.3, HNRNPA1P60, RP11-754I20.3, RP11-185N2.1, PSMC1P7, ATP5F1AP1, RPSAP32, RP11-452J6.2, HNRNPDLP2, HMGB1P20, ATP5F1CP1, COX6CP16, FANCD2OS, CCT4P1, RPL6P12, TPM3P8,
RPL7P18, SERBP1P1, CH17-184J24.1, AC007016.3, GAPDHP32, RP4-597J3.1, EPHA1, IGHVII-28-2, RP11-382J24.2, RP11-309P22.1, RP11-616K22.1, AC004158.1, RP11-182I10.1, ACTG1P24, RPL7AP14, GTF2IP14, RPL7P25, TPT1P6, HAVCR1, FAUP1, HNRNPA1P67, ACTBP14, NPM1P5, CTD-2521M24.13, NPM1P34,
GAPDHP67, GAPDHP23, RP11-355O1.7, RPSAP44, ACTG1P3, ST13P10, CTD-2194F4.2, AC009022.1, SMIM22, ZNF729, FTH1P1, RP11-208P4.1, RP11-55K22.2, AC068491.3, RP11-266I3.1, RPS6P22, ST13P3, VDAC1P7, GAPDHP14, LDHC, GAPDHP38, SLC9B1, FHIT, RPL23AP11, RP5-961K14.2,
PRR23C, HMGB1P35, ST13P6, RPL23AP61, RP11-685B14.1, RP13-824C8.2, LDHAP5, RPS7P15, LRRC37A5P, RP11-423E7.1, RPL7P59, RPSAP49, FAM74A4, DLAT, RP11-310N16.1, VDAC1P6, DHTKD1, RPSAP15, EIF3EP2, RPL9P32, BTF3P9, CTD-2290C23.1, RPS5P3, NPM1P50, ZNF90P1,
PANK1, PRDX1P1, PABPC1P11, NLRP8, CRTAM, RP11-382D8.5, XRCC6P2, MTRF1, SYCE2, HSPE1P10, AL360294.1, RP11-488L18.1, RP11-864G5.1, RPL5P11, RPUSD3, FTH1P3, GATB, PTCD2, SUOX, RPS4XP17, POTEE, FUT6, PAEP, SLC25A4, NNT,
AARD, EEF1GP4, KLK11, AC012454.4, NDUFAF5, NFS1, SENP8, MDS2, ZNF879, RP11-144L1.8, DNAJC27, VMAC, EEF1B2P6, ABHD18, MIEF2, PPP1R16B, VRK3, HNRNPA1P70, FDXACB1, NUDT6, RP11-804M7.1, TRMT2B, EPHX4, GID4, RASA4CP,
PTGES3L, SDHA, RBP7, RPL5P17, IL18, LIAS, MRRF, RPL7P13, CS, HNRNPA1P7, UNC79, AC009967.3, TTLL10, FSD2, DNAJC5B, RDH13, HSDL2, AP3S2, IDE, TRIM69, RMND5B, COX18, TARS2, RP11-262D11.2, PREP,
ZNF584, C17orf75, UQCRC2, CCT6B, PSMC1P2, HVCN1, RPL4P2, IDH2, SLC47A1, AKAP3, MTFMT, ACTR3C, RP3-417G15.1, RPSAP18, TPT1P9, AP4S1, ACBD5, NRG4, PLA2G2D, PTCD3, LYSMD1, PEX11A, FITM2, AC003080.4, GOT1,
HLA-DOA, DSCAML1, NMUR1, CCDC38, HSPA8P9, TTC33, AFG3L2, EEF1A1P42, PDHA1, PCCB, COX15, BZW2, COQ6, RPL29P25, CUL3, ZNF630, ST3GAL6, RP1-217P22.2, ZBED8L, MPC2, NUDT12, TNNC1, DGLUCY, MFN2, PANK4,
FAM47E-STBD1, TARS3, GFM1, FITM1, ATP2A2, RP11-166B2.1, ZNF16, ZNF747, MRS2, ZNF181, CCDC27, RP11-345J13.1, OSBPL11, CARS2, RPS7P7, HSPA8P5, FH, MIOX, GAPDHP62, DBT, ADGRE4P, CYCSP45, TRMT1L, GPD1L, ZFP3
